# pigment cell

Organism: Drosophila melanogaster
Source: FlyBase phenotype annotations (phenotypic class, or the anatomical structure affected)

Glial cell of the retina (Edwards and Meinertzhagen, 2010; Liu et al., 2015) that produces screening pigments (Tomlinson, 2012). These pigments form layers around the retina and each ommatidium to prevent lateral transfer of light, ensuring photoreceptors of one ommatidium are activated only by light entering through one lens (Tomlinson, 2012). These cells also have metabolic interactions with photoreceptor neurons, providing alanine (Edwards and Meinertzhagen, 2010) and removing lipids (Liu et al., 2015).

Genes whose perturbation gives this phenotype (222):
- Mow: Mow<EMS> PMID:9747711
- Vps16A: Vps16A<ma-49>
- dch: dch<VS> PMID:2113503
- mal: mal<2>; mal<1> PMID:2499511; mal<unspecified> PMID:11962627; 3 more
- swy: swy<1>
- fnc: fnc<1>
- Doa (Darkener of apricot): Doa<E755> PMID:1849643; Doa<E777> PMID:1849643; Doa<E786> PMID:1849643
- ct: ct<kf-1>
- crm: crm<swa>; crm<sa> PMID:9310333
- sdk: sdk<MB05054> (pupal stage, increased number) PMID:31353315; sdk<P1> PMID:9310325; sdk<MB05054> (cell autonomous, pupal stage, somatic clone, increased number) PMID:31353315
- CycE: CycE<JP> PMID:9691043
- Mudd: Mudd<1>
- rud: rud<1>
- bul: bul<D> PMID:7498742
- wg: wg<ts.GMR> (ectopic) PMID:14602079; wg<GMR.PW> (ectopic) PMID:14602079; wg<Act5C.PS> (ectopic, somatic clone) PMID:14602079; 1 more
- mys: mys<8> PMID:7556924
- Diap1: Diap1<GMR.PH> PMID:8548811; Diap1<RING.GMR> PMID:12021769
- Rbf: Rbf<GMR.PD> PMID:15256486; Rbf<GMR.PD> PMID:10801421
- pie: pie<EB3> PMID:14704172
- soft-brown: soft-brown<1> PMID:2113503
- Pu: Pu<Gr> PMID:2499509; Pu<r331> PMID:3934035; Pu<r331>; 27 more
- Ras85D: Ras85D<V12.sev> PMID:1311054; Ras85D<V12.sev> PMID:9226438; Ras85D<V12.sev.3sE> PMID:1311054
- or: or<1>; or<49h> (somatic clone) PMID:15728719
- dcm: dcm<1>
- eff (effete): eff<s81> (somatic clone) PMID:9475739
- Sin3A (Sin3A): Sin3A<unspecified> (somatic clone) PMID:9475739
- Dref: Dref<GMR.PH> PMID:11585906
- mw (mottler of white): mw<unspecified> PMID:11962627
- 2.14.98: 2.14.98<2.14.98> PMID:16118190
- pr: pr<M60>; pr<lM60>; pr<unspecified> PMID:11962627; 2 more
- sf: sf<32e>
- fzr: fzr<x-3> PMID:16098963
- rl (rolled): rl<Sem> PMID:9814703
- wts: wts<x1> (ectopic) PMID:12202036; wts<P2> (ectopic, somatic clone) PMID:22555454; wts<MGH1> (ectopic, somatic clone) PMID:12202036
- cl: cl<T60>; cl<H60>
- E(w[a])736: E(w<a>)736<E736> PMID:1849643
- Mocs1: Mocs1<1> PMID:6804069
- kar: kar<1> PMID:1909678; kar<K>; kar<2> PMID:17248959
- Dcp-1: Dcp-1<fl.GMR> PMID:10733594; Dcp-1<ΔN.GMR> PMID:10733594
- thl: thl<1>
- hep: hep<r75> PMID:10757786
- Cdc42: Cdc42<GMR.PN> PMID:9808621
- srd: srd<1>
- cnk: cnk<sag13L> PMID:10906455
- mam: mam<2> (somatic clone) PMID:6443124
- Rm62: Rm62<E> PMID:9335603; Rm62<j3D2> PMID:9335603; Rm62<j3D5> PMID:9335603; 1 more
- y: y<2-717a7> PMID:10778753; y<2-717a6> PMID:10778753; y<2-717a8> PMID:10778753; 5 more
- Acn: Acn<27> (somatic clone) PMID:20504956
- fw: fw<U2> PMID:9006078
- vao: vao<1>
- rgt: rgt<1>
- Kr-h1: Kr-h1<1> (ectopic) PMID:10772791
- ft: ft<422> (somatic clone) PMID:16996265
- re-o: re-o<1>
- amos: amos<Roi-1> PMID:11861566
- W184: W184<W184> PMID:16118190
- Rho1: Rho1<GMR.PH> PMID:10208418; Rho1<GMR.PH> PMID:11744702
- dusky-body: dusky-body<1>
- Su(Tpl): Su(Tpl)<unspecified> (somatic clone) PMID:9475739
- morgue: morgue<unspecified> (increased number) PMID:12021768; morgue<E290> (increased number) PMID:12021768
- RapGAP1 (Rap GTPase activating protein 1): RapGAP1<GMR.PC> PMID:9356476
- z: z<K425G> PMID:8491196; z<Ban> PMID:8491197; z<L428E> PMID:8491196; 28 more
- sv (shaven): sv<spa-pol> PMID:12690448; sv<spa-p65> PMID:12690448
- esg (escargot): esg<GMR.PL> PMID:16914498
- Me: Me<65d>; Me<So>
- mot-32l: mot-32l<1> (temperature conditional)
- rdb (reddish brown): rdb<1>
- lt: lt<unspecified> PMID:11962627; lt<11> PMID:9644832; lt<11> PMID:9796098; 6 more
- ifa: ifa<VA> PMID:2113503
- w::Dmau\w: w::Dmau\w<pch.tGa> PMID:8913752
- se (sepia): se<41d17>; se<C24> PMID:16118190; se<1> PMID:16712527; 1 more
- dor: dor<unspecified> PMID:11962627; dor<4> PMID:10549280; dor<8> (somatic clone) PMID:19158398; 1 more
- M(3)69E: M(3)69E<2>
- Su(var)2-S29: Su(var)2-S29<D> PMID:7635284
- mot-36e: mot-36e<1>
- Pen: 2.1.72<2.1.72> PMID:16118190
- neur: neur<11> (somatic clone) PMID:6443124
- Sos: 2.3.26<2.3.26> PMID:16118190
- te: te<1>
- Ufo: Ufo<1> PMID:9747711
- Parp1: Parp1<GMR.PU> PMID:11744702
- pn: pn<tr38> PMID:814448; pn<3> PMID:1649071; pn<3>; 80 more
- Snap29: Snap29<pd-1>
- E(w[a])829: E(w<a>)829<E829> PMID:1849643
- Su(z)2: Su(z)2<1.b7> PMID:7635282; Su(z)2<3-1> PMID:1905661; Su(z)2<3-1> PMID:4217331; 9 more
- cn (cinnabar): cn<85f1>; cn<87h32>; cn<79d9>; 124 more
- Roa: Roa<SCG1> PMID:8846898
- rs: rs<66j>; rs<2>
- S53.1: S53.1<S53.1> PMID:16118190
- dre: dre<CS> PMID:2113503
- nofK: nofK<B6>
- g: g<2.15.43b> PMID:16118190; g<53d> PMID:9644832; g<S3> PMID:10659786; 23 more
- VhaAC39-1 (Vacuolar H[+] ATPase AC39 subunit 1): VhaAC39-1<cho-1>; VhaAC39-1<cho-2> PMID:1783294; VhaAC39-1<cho-2>
- Su(z)6: Su(z)6<1> PMID:4217331
- mudl: mudl<1> PMID:2113503
- S16.6: S16.6<S16.6> PMID:16118190
- rno: rno<2> (ectopic, somatic clone) PMID:14704181
- hpo: hpo<42-47> (ectopic, somatic clone) PMID:12941273
- rb: rb<1> PMID:10790396; rb<unspecified> PMID:11962627
- Debcl: Debcl<GMR.PB> PMID:10801447
- aos: aos<W11> PMID:7925030; aos<GMR.PS> PMID:10747059; aos<GMR.PS> PMID:10200472; 1 more
- ade4 (ade4): ade4<1> PMID:10757766
- arm: arm<act.hs.2sev> (somatic clone) PMID:14602079
- Delta: Delta<S.GMR.Tag:MYC> PMID:9310338; Delta<6B> (somatic clone, heat sensitive) PMID:6443124
- w: w<IR6RevII-1> PMID:10331252; w<e59>; w<e59> PMID:2881201; 428 more
- ca: ca<7> PMID:2513253; ca<nd6> PMID:2479546; ca<5> PMID:2513253; 37 more
- Su(var)2-1: Su(var)2-1<01> PMID:10790390
- RhoGAP71E: RhoGAP71E<j6B9> (adult stage, somatic clone) PMID:38126997
- mtd: mtd<1>; mtd<3>; mtd<2>
- Scm: Scm<P11> PMID:8625848; Scm<P22> PMID:8625848; Scm<P12> PMID:8625848
- sch: sch<1>
- dsh: dsh<3> (somatic clone) PMID:14602079
- mxc: mxc<G48> PMID:7854313
- prn: prn<45j>
- ru: ru<PLLb> PMID:10887159; ru<1> PMID:10887159
- Psc: Psc<e25> PMID:7635282; Psc<e22> PMID:7635282; Psc<1433> PMID:7635282; 12 more
- st: st<12> (heat sensitive) PMID:110313; st<1>; st<1> PMID:2503416; 9 more
- ex: ex<BQ> (increased number) PMID:16996265
- p: p<W16> PMID:16118190; p<1> PMID:17156100; p<p> PMID:811500; 11 more
- E(w[a])757: E(w<a>)757<E757> PMID:1849643
- br: br<2Bab-M7> PMID:7744254
- red: red<1> PMID:17248959
- v: v<2B162>; v<dpG1>; v<P24>; 125 more
- Dsor1: Dsor1<Su1> PMID:9814703
- spi: spi<s.sev> PMID:8929534
- nrs: nrs<1>
- cop: cop<1>
- bw: bw<D> PMID:8646782; bw<D> PMID:8150283; bw<D114> PMID:826447; 60 more
- corallium: corallium<45j>
- nofL: nofL<B7>
- Low: Low<1> PMID:9747711
- scrt: scrt<jo11> PMID:7557390
- E(w[a])818: E(w<a>)818<E818> PMID:1849643
- W143: W143<W143> PMID:16118190
- jew: jew<CA> PMID:2113503
- B52: B52<ED> PMID:1849643
- 2.15.50: 2.15.50<2.15.50> PMID:16118190
- ches: ches<CA> PMID:2113503
- sht: sht<1>
- pur: pur<1> PMID:2113503
- brb: brb<2>
- Pfas (Phosphoribosylformylglycinamidine synthase): Pfas<5> PMID:2803228; Pfas<3> PMID:2803228; Pfas<2> PMID:2803228
- vtd: vtd<2> PMID:10790390
- amb: amb<1>
- smaller-eye: smaller-eye<1>
- Paics: Paics<1> PMID:10757766; Paics<2(25)> PMID:10757766; Paics<2(7)> PMID:10757766
- cd: cd<KN211>; cd<1> PMID:1909678; cd<KN187>; 5 more
- sina: sina<GMR.PN> PMID:9475739
- bur: bur<gua> PMID:2864915; bur<1>
- pers: pers<1>
- Rac1: Rac1<GMR.PN> PMID:9808621
- Rac2: Rac2<GMR.PN> PMID:9808621
- E(w[a])709: E(w<a>)709<E709> PMID:1849643
- man: man<1> PMID:2113503
- rr: rr<55i>
- DCTN1-p150: DCTN1-p150<Gl-1>
- nej: nej<TC41> (somatic clone) PMID:15514061
- Dark: Dark<k11502> PMID:10619023
- W220: W220<W220> PMID:16118190
- alm: alm<CA> PMID:2113503
- bre: bre<1>
- vid: vid<1> PMID:9226435
- Dronc (Death regulator Nedd2-like caspase): Dronc<I24> (somatic clone) PMID:22555454; Dronc<2> (somatic clone) PMID:22555454; Dronc<51> (somatic clone) PMID:22555454; 2 more
- Gart (GART trifunctional enzyme): Gart<7> PMID:2108904; Gart<6> PMID:2108904; Gart<4> PMID:2108904; 5 more
- Vang: Vang<Tbs42>
- rg: rg<γ6> PMID:12072466
- Tace: Tace<1> (decreased number) PMID:32715522
- cno: cno<3> PMID:9226438; cno<mis1> PMID:9226438
- W145: W145<W145> PMID:16118190
- C30: C30<C30> PMID:16118190
- su(w[a]): su(w<a>)<14> PMID:3039348; su(w<a>)<9> PMID:3039348; su(w<a>)<12> PMID:3039348; 7 more
- E(z): E(z)<4> PMID:4217331; E(z)<1> PMID:4217331; E(z)<3> PMID:4217331; 2 more
- Lam: Lam<14> (pharate adult stage) PMID:15996653
- E(w[a])761: E(w<a>)761<E761> PMID:1849643
- ochre: ochre<44k26>
- Notum: Notum<3> (somatic clone) PMID:16914498
- sicily: sicily<E> (somatic clone) PMID:23509070
- mk: mk<1>
- som: som<1>
- nofI: nofI<B3>
- mel: mel<1>; mel<unspecified> PMID:11962627
- E(w[a])705: E(w<a>)705<E705> PMID:1849643
- sav: sav<shrp-4> (somatic clone, increased number) PMID:12421711; sav<3> (ectopic, somatic clone) PMID:12202036; sav<1> (ectopic, somatic clone) PMID:12202036
- ecp: ecp<1>
- ras: ras<l1> (heat sensitive) PMID:5274440; ras<1> PMID:7476879; ras<D78> PMID:3923338; 6 more
- gig: gig<109> PMID:7965385
- Pcf11: Pcf11<EMS2> PMID:9747711
- 2.15.43a: 2.15.43a<2.15.43a> PMID:16118190
- opb: opb<1>
- C42: C42<W14> PMID:16118190; C42<C42> PMID:16118190
- Rap1: Rap1<rvB3> (somatic clone) PMID:22355117
- lz: lz<s> PMID:13478080; lz<41e>; lz<77a7> PMID:8923295; 25 more
- chianti (chianti): chianti<45j>
- l(2)M10: l(2)M10<unspecified>
- tny: tny<1>
- sma: sma<1>
- cm: cm<1> PMID:10589826; cm<unspecified> PMID:11962627
- ry: ry<unspecified> PMID:11962627; ry<2>; ry<506> PMID:11514452
- Ser: Ser<S.GMR.Tag:MYC> PMID:9310338
- Diap2 (Death-associated inhibitor of apoptosis 2): Diap2<GMR.PH> PMID:8548811
- dwg: dwg<7> PMID:4624778
- C20: C20<C21> PMID:16118190; C20<C20> PMID:16118190
- S6kII: S6kII<D1> PMID:16763554
- cln: cln<SF3-3> PMID:10747059; cln<SF3-2> PMID:10747059
- trh: 3.1.38<3.1.38> PMID:16118190
- car: car<Δ146> (somatic clone) PMID:19158398; car<unspecified> PMID:11962627; car<1> PMID:10549280
- N: 1.1.3<1.1.3> PMID:16118190; N<264-39> (somatic clone) PMID:6443124; N<l1N-ts1> (somatic clone) PMID:6443124
- bgm: bgm<1> PMID:29739804
- pug: pug<S-B.7> PMID:9832531; pug<Drv18> PMID:9832531; pug<S-B.14> PMID:9832531; 5 more
- E(w[a])706: E(w<a>)706<E706> PMID:1849643
- Su(z)4: Su(z)4<1> PMID:4217331
- mot-28: mot-28<1>
- dke: dke<unspecified> PMID:11962627
- Rab32: Rab32<unspecified> PMID:814038
- Hn: Hn<P>
- lad: lad<CA> PMID:2113503
- Tbc1d22: Tbc1d22<46C> (adult stage, somatic clone - tissue specific) PMID:34469730; Tbc1d22<70A> (adult stage, somatic clone - tissue specific) PMID:34469730
- bo: bo<unspecified> PMID:11962627
- CG32795: CG32795<M115> PMID:16333669
- Wow: Wow<hd1> PMID:7982560; Wow<γb> PMID:9747711; Wow<γb> PMID:7982560; 2 more
- cin: cin<L2>; cin<3> PMID:405273; cin<11-1239>
- je: je<1>

Further genes annotated to more specific terms (53):
sl, put, Su(rst)C134, gl, Nos, Cyt-c-d, sty, Rab11, arr, Pten, Su(rst)B52, RasGAP1, Egfr::tor, phyl, ec, E(rst)K166, E(rst)D19, msk, B-H1, dpp, E(rst)H74, E(rst)B94, Mad, tkv, nmo,
Vav, shg, sev::tor, Mod(rst)E188, Chc, Nhe2, Su(rst)E290, p120ctn, ago, Su(rst)C94, Sod1, lace, shi, Su(rst)B188, crb, ro, E(rst)B50, E(rst)B203, Myt1, pyd, E(rst)D61, alph, Cbl, Mod(rst)K35, E(sina)4,
rst, gfr, Hsp83

Identifier: FBbt:00004230
Synonyms: pigment glial cell
Parent terms: is a sensory organ cell; is a adult PNS glial cell; part of retina
Child terms with annotated genes: primary pigment cell (32); secondary pigment cell (56); tertiary pigment cell (49)
